# Colloid goiter

Organism: Homo sapiens
Source: DisGeNET, all sources
Class: Disease or Syndrome

Score below 0.1, mostly text-mined (7):
- CD68 (CD68 molecule)
- CLDN7 (claudin 7)
- IL1B (interleukin 1 beta)
- IL17A (interleukin 17A)
- CLDN1 (claudin 1)
- IL23A (interleukin 23 subunit alpha)
- HT (Hashimoto thyroiditis)

UMLS: C0221268
